Compound: PD179791
Species: Homo sapiens
Database: Probes & Drugs

Targets (4):
- ADORA1 (adenosine A1 receptor): cellular pActivity 6.84
- ADORA2A (adenosine A2a receptor): cellular pActivity 7.53
- ADORA2B (adenosine A2b receptor): cellular pActivity 6.67
- ADORA3 (adenosine A3 receptor): cellular pActivity 7.04
